microRNA set: platelet dense granule organization (GO:0060155)
Species: Homo sapiens
Database: miEAA, GO Annotations indirect mature

microRNAs (449):
hsa-let-7a-5p, hsa-let-7b-5p, hsa-let-7c-5p, hsa-let-7d-5p, hsa-let-7e-5p, hsa-let-7f-5p, hsa-let-7g-5p, hsa-let-7i-5p, hsa-miR-1-3p, hsa-miR-100-5p, hsa-miR-101-3p, hsa-miR-106a-5p, hsa-miR-106b-5p, hsa-miR-10b-5p, hsa-miR-1179, hsa-miR-1180-3p, hsa-miR-1182, hsa-miR-1193, hsa-miR-1199-5p, hsa-miR-1200, hsa-miR-1205, hsa-miR-122-5p, hsa-miR-1225-3p, hsa-miR-1233-3p, hsa-miR-1247-3p,
hsa-miR-1249-5p, hsa-miR-125a-3p, hsa-miR-1268a, hsa-miR-1268b, hsa-miR-128-3p, hsa-miR-1282, hsa-miR-129-5p, hsa-miR-1295b-3p, hsa-miR-1295b-5p, hsa-miR-1297, hsa-miR-1304-3p, hsa-miR-1305, hsa-miR-1343-5p, hsa-miR-140-3p, hsa-miR-143-5p, hsa-miR-144-3p, hsa-miR-145-5p, hsa-miR-148a-5p, hsa-miR-150-5p, hsa-miR-154-3p, hsa-miR-155-5p, hsa-miR-15a-5p, hsa-miR-15b-5p, hsa-miR-16-2-3p, hsa-miR-16-5p,
hsa-miR-17-5p, hsa-miR-181a-5p, hsa-miR-181b-5p, hsa-miR-181c-5p, hsa-miR-181d-5p, hsa-miR-182-3p, hsa-miR-1827, hsa-miR-183-5p, hsa-miR-185-5p, hsa-miR-186-3p, hsa-miR-186-5p, hsa-miR-18a-3p, hsa-miR-18a-5p, hsa-miR-18b-5p, hsa-miR-1912-3p, hsa-miR-192-3p, hsa-miR-192-5p, hsa-miR-194-3p, hsa-miR-195-3p, hsa-miR-195-5p, hsa-miR-1976, hsa-miR-19a-3p, hsa-miR-19a-5p, hsa-miR-19b-1-5p, hsa-miR-19b-2-5p,
hsa-miR-19b-3p, hsa-miR-200c-5p, hsa-miR-203b-3p, hsa-miR-204-5p, hsa-miR-2052, hsa-miR-20a-5p, hsa-miR-20b-5p, hsa-miR-21-5p, hsa-miR-211-5p, hsa-miR-2116-3p, hsa-miR-2116-5p, hsa-miR-214-3p, hsa-miR-214-5p, hsa-miR-215-5p, hsa-miR-216a-3p, hsa-miR-218-5p, hsa-miR-22-5p, hsa-miR-221-3p, hsa-miR-221-5p, hsa-miR-222-3p, hsa-miR-2392, hsa-miR-23b-3p, hsa-miR-2467-3p, hsa-miR-25-3p, hsa-miR-2681-3p,
hsa-miR-2681-5p, hsa-miR-2682-3p, hsa-miR-26a-5p, hsa-miR-26b-5p, hsa-miR-27a-3p, hsa-miR-27b-3p, hsa-miR-302a-3p, hsa-miR-302a-5p, hsa-miR-302b-3p, hsa-miR-302b-5p, hsa-miR-302c-3p, hsa-miR-302d-3p, hsa-miR-302d-5p, hsa-miR-302e, hsa-miR-30a-5p, hsa-miR-30c-2-3p, hsa-miR-3123, hsa-miR-3130-3p, hsa-miR-3133, hsa-miR-3135b, hsa-miR-3150a-3p, hsa-miR-3153, hsa-miR-3160-3p, hsa-miR-3162-5p, hsa-miR-3175,
hsa-miR-3182, hsa-miR-3186-5p, hsa-miR-3192-5p, hsa-miR-3194-5p, hsa-miR-32-5p, hsa-miR-323a-5p, hsa-miR-330-3p, hsa-miR-331-3p, hsa-miR-335-5p, hsa-miR-33a-3p, hsa-miR-33a-5p, hsa-miR-33b-3p, hsa-miR-33b-5p, hsa-miR-34b-3p, hsa-miR-3609, hsa-miR-3614-5p, hsa-miR-3619-5p, hsa-miR-363-3p, hsa-miR-3652, hsa-miR-3659, hsa-miR-3664-5p, hsa-miR-3665, hsa-miR-367-3p, hsa-miR-3672, hsa-miR-3675-5p,
hsa-miR-3681-3p, hsa-miR-3689a-5p, hsa-miR-3689b-5p, hsa-miR-3689d, hsa-miR-3689e, hsa-miR-3689f, hsa-miR-372-3p, hsa-miR-373-3p, hsa-miR-375-3p, hsa-miR-377-5p, hsa-miR-378a-3p, hsa-miR-378a-5p, hsa-miR-379-3p, hsa-miR-3927-5p, hsa-miR-3929, hsa-miR-3938, hsa-miR-3939, hsa-miR-3940-3p, hsa-miR-3945, hsa-miR-410-3p, hsa-miR-411-3p, hsa-miR-421, hsa-miR-423-5p, hsa-miR-425-5p, hsa-miR-4252,
hsa-miR-4253, hsa-miR-4257, hsa-miR-4273, hsa-miR-4276, hsa-miR-4278, hsa-miR-4279, hsa-miR-4283, hsa-miR-4291, hsa-miR-4293, hsa-miR-4300, hsa-miR-4302, hsa-miR-4303, hsa-miR-4310, hsa-miR-4311, hsa-miR-4314, hsa-miR-4324, hsa-miR-4422, hsa-miR-4423-5p, hsa-miR-4425, hsa-miR-4430, hsa-miR-4431, hsa-miR-4438, hsa-miR-4445-5p, hsa-miR-4458, hsa-miR-4465,
hsa-miR-4466, hsa-miR-4476, hsa-miR-4478, hsa-miR-4487, hsa-miR-449b-3p, hsa-miR-4500, hsa-miR-4504, hsa-miR-4522, hsa-miR-4524a-3p, hsa-miR-4524b-3p, hsa-miR-4537, hsa-miR-455-3p, hsa-miR-4635, hsa-miR-4649-3p, hsa-miR-4663, hsa-miR-4668-5p, hsa-miR-4670-3p, hsa-miR-4676-5p, hsa-miR-4677-5p, hsa-miR-4680-5p, hsa-miR-4691-5p, hsa-miR-4705, hsa-miR-4706, hsa-miR-4709-3p, hsa-miR-4709-5p,
hsa-miR-4716-3p, hsa-miR-4716-5p, hsa-miR-4722-3p, hsa-miR-4722-5p, hsa-miR-4724-3p, hsa-miR-4731-5p, hsa-miR-4735-3p, hsa-miR-4740-3p, hsa-miR-4744, hsa-miR-4747-5p, hsa-miR-4749-5p, hsa-miR-4755-3p, hsa-miR-4755-5p, hsa-miR-4757-5p, hsa-miR-4768-3p, hsa-miR-4777-5p, hsa-miR-4779, hsa-miR-4781-3p, hsa-miR-4786-5p, hsa-miR-4796-3p, hsa-miR-484, hsa-miR-485-5p, hsa-miR-486-3p, hsa-miR-487a-3p, hsa-miR-491-5p,
hsa-miR-498-5p, hsa-miR-5006-3p, hsa-miR-500a-3p, hsa-miR-500a-5p, hsa-miR-5011-5p, hsa-miR-504-3p, hsa-miR-508-5p, hsa-miR-5089-5p, hsa-miR-511-3p, hsa-miR-512-3p, hsa-miR-513a-5p, hsa-miR-515-3p, hsa-miR-5186, hsa-miR-5189-3p, hsa-miR-518d-5p, hsa-miR-518e-5p, hsa-miR-518f-5p, hsa-miR-5196-5p, hsa-miR-519a-5p, hsa-miR-519b-5p, hsa-miR-519c-5p, hsa-miR-519d-3p, hsa-miR-519e-3p, hsa-miR-520a-3p, hsa-miR-520b-3p,
hsa-miR-520c-3p, hsa-miR-520c-5p, hsa-miR-520d-3p, hsa-miR-520e-3p, hsa-miR-522-5p, hsa-miR-523-5p, hsa-miR-526a-5p, hsa-miR-526b-3p, hsa-miR-526b-5p, hsa-miR-542-3p, hsa-miR-544b, hsa-miR-545-5p, hsa-miR-548aa, hsa-miR-548ac, hsa-miR-548ah-5p, hsa-miR-548ap-3p, hsa-miR-548bb-3p, hsa-miR-548d-3p, hsa-miR-548h-3p, hsa-miR-548m, hsa-miR-548n, hsa-miR-548t-3p, hsa-miR-548z, hsa-miR-550a-3p, hsa-miR-5571-5p,
hsa-miR-558, hsa-miR-5580-3p, hsa-miR-5589-5p, hsa-miR-5591-5p, hsa-miR-562, hsa-miR-5681a, hsa-miR-5693, hsa-miR-5697, hsa-miR-5698, hsa-miR-5707, hsa-miR-574-5p, hsa-miR-575, hsa-miR-576-3p, hsa-miR-582-5p, hsa-miR-595, hsa-miR-596, hsa-miR-603, hsa-miR-6077, hsa-miR-6084, hsa-miR-6085, hsa-miR-6086, hsa-miR-6124, hsa-miR-613, hsa-miR-6134, hsa-miR-615-3p,
hsa-miR-619-5p, hsa-miR-622, hsa-miR-623, hsa-miR-627-3p, hsa-miR-635, hsa-miR-636, hsa-miR-640, hsa-miR-6499-3p, hsa-miR-6500-3p, hsa-miR-6501-5p, hsa-miR-6504-3p, hsa-miR-6506-5p, hsa-miR-6508-5p, hsa-miR-6512-3p, hsa-miR-6514-3p, hsa-miR-6516-5p, hsa-miR-652-3p, hsa-miR-652-5p, hsa-miR-657, hsa-miR-660-3p, hsa-miR-665, hsa-miR-6720-5p, hsa-miR-6726-5p, hsa-miR-6727-3p, hsa-miR-6732-3p,
hsa-miR-6732-5p, hsa-miR-6733-5p, hsa-miR-6739-3p, hsa-miR-6739-5p, hsa-miR-6744-3p, hsa-miR-6746-5p, hsa-miR-6747-3p, hsa-miR-675-5p, hsa-miR-6751-3p, hsa-miR-6752-5p, hsa-miR-6757-5p, hsa-miR-6760-3p, hsa-miR-6763-5p, hsa-miR-6771-5p, hsa-miR-6774-5p, hsa-miR-6778-3p, hsa-miR-6781-3p, hsa-miR-6782-3p, hsa-miR-6783-5p, hsa-miR-6786-5p, hsa-miR-6790-3p, hsa-miR-6791-3p, hsa-miR-6792-3p, hsa-miR-6794-5p, hsa-miR-6797-5p,
hsa-miR-6801-5p, hsa-miR-6804-3p, hsa-miR-6805-5p, hsa-miR-6807-5p, hsa-miR-6808-5p, hsa-miR-6811-3p, hsa-miR-6813-5p, hsa-miR-6815-3p, hsa-miR-6818-5p, hsa-miR-6819-3p, hsa-miR-6821-3p, hsa-miR-6825-5p, hsa-miR-6827-5p, hsa-miR-6828-5p, hsa-miR-6829-3p, hsa-miR-6832-3p, hsa-miR-6840-3p, hsa-miR-6842-5p, hsa-miR-6843-3p, hsa-miR-6848-3p, hsa-miR-6849-3p, hsa-miR-6851-5p, hsa-miR-6858-3p, hsa-miR-6862-5p, hsa-miR-6864-3p,
hsa-miR-6867-5p, hsa-miR-6869-5p, hsa-miR-6876-5p, hsa-miR-6877-3p, hsa-miR-6878-3p, hsa-miR-6880-5p, hsa-miR-6884-5p, hsa-miR-6893-5p, hsa-miR-7-5p, hsa-miR-7110-5p, hsa-miR-7151-3p, hsa-miR-7151-5p, hsa-miR-7156-5p, hsa-miR-7157-5p, hsa-miR-7158-3p, hsa-miR-7160-5p, hsa-miR-7162-3p, hsa-miR-744-3p, hsa-miR-744-5p, hsa-miR-759, hsa-miR-761, hsa-miR-766-3p, hsa-miR-767-5p, hsa-miR-769-3p, hsa-miR-769-5p,
hsa-miR-7703, hsa-miR-7847-3p, hsa-miR-8055, hsa-miR-8065, hsa-miR-8067, hsa-miR-8073, hsa-miR-8077, hsa-miR-8485, hsa-miR-876-3p, hsa-miR-877-3p, hsa-miR-877-5p, hsa-miR-890, hsa-miR-9-5p, hsa-miR-920, hsa-miR-922, hsa-miR-92a-2-5p, hsa-miR-92a-3p, hsa-miR-92b-3p, hsa-miR-93-5p, hsa-miR-939-5p, hsa-miR-940, hsa-miR-9500, hsa-miR-96-3p, hsa-miR-98-5p
